Organism: Xenopus laevis
Source: Gene Ontology annotations
Aspect: molecular function
Evidence codes: IEA electronic annotation

Genes annotated directly (1):
- fah.L: enables, IEA

GO term: fumarylacetoacetase activity
Catalysis of the reaction: 4-fumarylacetoacetate + H2O = acetoacetate + fumarate + H+.
Identifier: GO:0004334
Parent terms: is a hydrolase activity, acting on carbon-carbon bonds, in ketonic substances
